# RP3-467N11.2

Organism: Homo sapiens
Source: miEAA, NPInter precursor

microRNAs (2):
hsa-mir-122, hsa-mir-196a-2
